# PSMD3

Organism: Homo sapiens
Source: Harmonizome dataset NURSA Protein-Protein Interactions
Set type: interacting protein
Association: protein-protein associations by co-occurrence of proteins in complexes recovered using IP-MS
Measurement: protein complex by immuno-precipitation followed by mass spectrometry

proteasome (prosome, macropain) 26S subunit, non-ATPase, 3. The 26S proteasome is a multicatalytic proteinase complex with a highly ordered structure composed of 2 complexes, a 20S core and a 19S regulator. The 20S core is composed of 4 rings of 28 non-identical subunits; 2 rings are composed of 7 alpha subunits and 2 rings are composed of 7 beta subunits. The 19S regulator is composed of a base, which contains 6 ATPase subunits and 2 non-ATPase subunits, and a lid, which contains up to 10 non-ATPase subunits. Proteasomes are distributed throughout eukaryotic cells at a high concentration and cleave peptides in an ATP/ubiquitin-dependent process in a non-lysosomal pathway. This gene encodes a member of the proteasome subunit S3 family that functions as one of the non-ATPase subunits of the 19S regulator lid. Single nucleotide polymorphisms in this gene are associated with neutrophil count. [provided by RefSeq, Jul 2012] (NCBI Entrez Gene Database, 5709)

Genes (5):
PSMC5, PSMC2, PSMD1, PSMD11, PSMD6

Link: http://www.ncbi.nlm.nih.gov/gene/5709
